microRNA set: RNFT1
Species: Homo sapiens
Database: miEAA, NPInter precursor

microRNAs (2):
hsa-mir-222, hsa-mir-6807
